Keratinocyte (Corneocyte) - Skin
Homo sapiens, Enrichr library HuBMAP ASCTplusB augmented 2022

Set type: marker genes of a cell type
Resource: https://hubmapconsortium.github.io/ccf-asct-reporter/

Genes (102):
- ENDOU (endonuclease, poly(U) specific)
- GJB6 (gap junction protein beta 6)
- SLC26A9 (solute carrier family 26 member 9)
- SLC28A3 (solute carrier family 28 member 3)
- TGM5 (transglutaminase 5)
- GRHL3 (grainyhead like transcription factor 3)
- SERPINB13 (serpin family B member 13)
- IL36RN (interleukin 36 receptor antagonist)
- SPRR1A (small proline rich protein 1A)
- PGLYRP4 (peptidoglycan recognition protein 4)
- ALOXE3 (arachidonate epidermal lipoxygenase 3)
- KLK13 (kallikrein related peptidase 13)
- IVL (involucrin)
- KRT78 (keratin 78)
- IL37 (interleukin 37)
- PNLIPRP3 (pancreatic lipase related protein 3)
- IL36G (interleukin 36 gamma)
- SLC46A2 (solute carrier family 46 member 2)
- SULT2B1 (sulfotransferase family 2B member 1)
- ADGRF4 (adhesion G protein-coupled receptor F4)
- ABCA12 (ATP binding cassette subfamily A member 12)
- KRT23 (keratin 23)
- GPR15LG (G protein-coupled receptor 15 ligand)
- CWH43 (cell wall biogenesis 43 C-terminal homolog)
- LCE1C (late cornified envelope 1C)
- GGT6 (gamma-glutamyltransferase 6)
- ESYT3 (extended synaptotagmin 3)
- FLG2 (filaggrin 2)
- POF1B (POF1B actin binding protein)
- CDSN (corneodesmosin)
- SLC5A1 (solute carrier family 5 member 1)
- EVPL (envoplakin)
- CNFN (cornifelin)
- WFDC12 (WAP four-disulfide core domain 12)
- LCE2B (late cornified envelope 2B)
- FAM25A (family with sequence similarity 25 member A)
- ASPRV1 (aspartic peptidase retroviral like 1)
- FLG (filaggrin)
- KLK5 (kallikrein related peptidase 5)
- SERPINB12 (serpin family B member 12)
- LCE3D (late cornified envelope 3D)
- PSAPL1 (prosaposin like 1)
- SDR16C5 (short chain dehydrogenase/reductase family 16C member 5)
- SERPINB3 (serpin family B member 3)
- ELMOD1 (ELMO domain containing 1)
- SPRR2E (small proline rich protein 2E)
- KLK7 (kallikrein related peptidase 7)
- LCE2C (late cornified envelope 2C)
- AZGP1 (alpha-2-glycoprotein 1, zinc-binding)
- LIPK (lipase family member K)
- SLURP1 (secreted LY6/PLAUR domain containing 1)
- PGLYRP3 (peptidoglycan recognition protein 3)
- XKRX (XK related X-linked)
- RPTN (repetin)
- ALOX12B (arachidonate 12-lipoxygenase, 12R type)
- ALDH3B2 (aldehyde dehydrogenase 3 family member B2)
- LCE3E (late cornified envelope 3E)
- CARD18 (caspase recruitment domain family member 18)
- LYPD5 (LY6/PLAUR domain containing 5)
- LCE1B (late cornified envelope 1B)
- ARG1 (arginase 1)
- A2ML1 (alpha-2-macroglobulin like 1)
- HAL (histidine ammonia-lyase)
- LY6G6C (lymphocyte antigen 6 family member G6C)
- CTC-518B2.8
- LIPN (lipase family member N)
- CYP4F22 (cytochrome P450 family 4 subfamily F member 22)
- SMPD3 (sphingomyelin phosphodiesterase 3)
- RP1-20N18.10
- NECTIN4 (nectin cell adhesion molecule 4)
- TMPRSS11F (transmembrane serine protease 11F)
- PLA2G2F (phospholipase A2 group IIF)
- TMPRSS13 (transmembrane serine protease 13)
- GJB2 (gap junction protein beta 2)
- NCCRP1 (NCCRP1, F-box associated domain containing)
- DUOXA1 (dual oxidase maturation factor 1)
- SPRR2G (small proline rich protein 2G)
- GSDMA (gasdermin A)
- LCE6A (late cornified envelope 6A)
- IL38 (interleukin 38)
- PLA2G4E (phospholipase A2 group IVE)
- GJB4 (gap junction protein beta 4)
- SCNN1B (sodium channel epithelial 1 subunit beta)
- IL22RA1 (interleukin 22 receptor subunit alpha 1)
- SLC39A2 (solute carrier family 39 member 2)
- CERS3 (ceramide synthase 3)
- OVOL1 (ovo like transcriptional repressor 1)
- LIPM (lipase family member M)
- SCEL (sciellin)
- RAET1L (retinoic acid early transcript 1L)
- TGM3 (transglutaminase 3)
- RNASE7 (ribonuclease A family member 7)
- SBSN (suprabasin)
- CRCT1 (cysteine rich C-terminal 1)
- SPRR1B (small proline rich protein 1B)
- KPRP (keratinocyte proline rich protein)
- SPRR2D (small proline rich protein 2D)
- ATP13A4 (ATPase 13A4)
- BPIFC (BPI fold containing family C)
- HCAR2 (hydroxycarboxylic acid receptor 2)
- LCE1E (late cornified envelope 1E)
- SDR9C7 (short chain dehydrogenase/reductase family 9C member 7)
